Organism: Homo sapiens
Source: Harmonizome dataset Pathway Commons Protein-Protein Interactions
Set type: interacting protein
Association: protein-protein associations from low-throughput or high-throughput protein-protein interaction data
Measurement: association by data aggregation

Genes (17):
ELAVL1, FEM1B, UBC, NRF1, FBXO6, ARHGEF7, CAMK2A, PRKAA1, CAMK2G, DIAPH1, MARS1, FAM161A, PAK2, PRKAA2, FEM1A, PSMA3, PAK1

Gene set: PPM1F
protein phosphatase, Mg2+/Mn2+ dependent, 1F. The protein encoded by this gene is a member of the PP2C family of Ser/Thr protein phosphatases. PP2C family members are known to be negative regulators of cell stress response pathways. This phosphatase can interact with Rho guanine nucleotide exchange factors (PIX), and thus block the effects of p21-activated kinase 1 (PAK), a protein kinase mediating biological effects downstream of Rho GTPases. Calcium/calmodulin-dependent protein kinase II gamma (CAMK2G/CAMK-II) is found to be one of the substrates of this phosphatase. The overexpression of this phosphatase or CAMK2G has been shown to mediate caspase-dependent apoptosis. An alternatively spliced transcript variant has been identified, but its full-length nature has not been determined. [provided by RefSeq, Jul 2008] (NCBI Entrez Gene Database, 9647)
Link: http://www.ncbi.nlm.nih.gov/gene/9647
